regulation of cell migration involved in sprouting angiogenesis
Rattus norvegicus, Gene Ontology annotations

Any process that modulates the frequency, rate or extent of cell migration involved in sprouting angiogenesis. Cell migration involved in sprouting angiogenesis is the orderly movement of endothelial cells into the extracellular matrix in order to form new blood vessels contributing to the process of sprouting angiogenesis.

Identifier: GO:0090049
Parent terms: is a regulation of blood vessel endothelial cell migration
Regulates: regulates cell migration involved in sprouting angiogenesis
Child terms with annotated genes: positive regulation of cell migration involved in sprouting angiogenesis (41); negative regulation of cell migration involved in sprouting angiogenesis (44)
Aspect: biological process
Evidence codes: ISO sequence orthology

Genes annotated directly (2):
- Fbxw7 (F-box and WD repeat domain containing 7): involved in, ISO
- Nr2e1 (nuclear receptor subfamily 2, group E, member 1): acts upstream of or within, ISO

Further genes annotated to more specific terms (84):
- Abl1 (ABL proto-oncogene 1, non-receptor tyrosine kinase)
- Akt3 (AKT serine/threonine kinase 3)
- Anxa1 (annexin A1)
- Card10 (caspase recruitment domain family, member 10)
- Cib1 (calcium and integrin binding 1)
- Dll4 (delta like canonical Notch ligand 4)
- Fgf2 (fibroblast growth factor 2)
- Fgfbp1 (fibroblast growth factor binding protein 1)
- Foxc2 (forkhead box C2)
- Gata2 (GATA binding protein 2)
- Grem1 (gremlin 1, DAN family BMP antagonist)
- Hdac5 (histone deacetylase 5)
- Hdac7 (histone deacetylase 7)
- Hdac9 (histone deacetylase 9)
- Hmox1 (heme oxygenase 1)
- Itgb1bp1 (integrin subunit beta 1 binding protein 1)
- Jcad (junctional cadherin 5 associated)
- Kdr (kinase insert domain receptor)
- Klf4 (KLF transcription factor 4)
- Map2k5 (mitogen activated protein kinase kinase 5)
- Meox2 (mesenchyme homeobox 2)
- Mir101-2 (microRNA 101-2)
- Mir101a (microRNA 101a)
- Mir10a (microRNA 10a)
- Mir10b (microRNA 10b)
- Mir126a (microRNA 126a)
- Mir126b (microRNA 126b)
- Mir132 (microRNA 132)
- Mir146a (microRNA 146a)
- Mir150 (microRNA 150)
- Mir15b (microRNA 15b)
- Mir16-2 (microRNA 16-2)
- Mir193a (microRNA 193a)
- Mir196a1 (microRNA 196a-1)
- Mir196a2 (microRNA 196a-2)
- Mir199a2 (microRNA 199a-2)
- Mir19b1 (microRNA 19b-1)
- Mir19b2 (microRNA 19b-2)
- Mir200c (microRNA 200c)
- Mir205 (microRNA 205)
- Mir206 (microRNA 206)
- Mir20a (microRNA 20a)
- Mir22 (microRNA 22)
- Mir221 (microRNA 221)
- Mir23a (microRNA 23a)
- Mir26a1 (microRNA 26a-1)
- Mir27a (microRNA 27a)
- Mir27b (microRNA 27b)
- Mir296 (microRNA 296)
- Mir31 (microRNA 31)
- Mir322 (microRNA 322)
- Mir322-2 (microRNA mir-322-2)
- Mir361 (microRNA 361)
- Mir410 (microRNA 410)
- Mir487b (microRNA 487b)
- Mir494 (microRNA 494)
- Mir497 (microRNA 497)
- Mir503 (microRNA 503)
- Mir503-2 (microRNA mir-503-2)
- Mirlet7a-2 (microRNA let-7a-2)
- Mirlet7a1 (microRNA let-7a-1)
- Mirlet7c-1 (microRNA let-7c)
- Mirlet7c-2 (microRNA let-7a-3)
- Mirlet7f-1 (microRNA let7f-1)
- Mirlet7f-1os (microRNA let7f-1, opposite strand)
- Mirlet7f2 (microRNA let-7f-2)
- Mmrn2 (multimerin 2)
- Notch1 (notch receptor 1)
- Nrp1 (neuropilin 1)
- Nus1 (NUS1 dehydrodolichyl diphosphate synthase subunit)
- Pdcd10 (programmed cell death 10)
- Pik3c2a (phosphatidylinositol-4-phosphate 3-kinase, catalytic subunit type 2 alpha)
- Pik3r2 (phosphoinositide-3-kinase regulatory subunit 2)
- Plk2 (polo-like kinase 2)
- Ptgs2 (prostaglandin-endoperoxide synthase 2)
- Rhoa (ras homolog family member A)
- Rhoj (ras homolog family member J)
- Spred1 (sprouty-related, EVH1 domain containing 1)
- Srpx2 (sushi-repeat-containing protein, X-linked 2)
- Stard13 (StAR-related lipid transfer domain containing 13)
- Tbxa2r (thromboxane A2 receptor)
- Tgfbr3 (transforming growth factor beta receptor 3)
- Thbs1 (thrombospondin 1)
- Vegfa (vascular endothelial growth factor A)
